IRF3 (interferon regulatory factor 3)
Homo sapiens, ChEA3 tissue library, colon

Content: genes co-expressed with the factor in samples of this tissue

Co-expressed genes (300):
RHOT2 NSUN5P2 SNRNP70 CLASRP TAFAZZIN PRR14 FAM193B WASH6P SELENOO HEXD PLA2G4B PNKP INTS11 FO538757.1 FASTK ATG4B ARRDC1 SLC25A28 WASH2P TMEM259 CPT1B DMAP1 ARFGAP1 PILRB TNK2
AL513523.1 AL513523.2 FAM156B EML3 UPK3BL1 ZMIZ2 INO80E MICAL1 PCED1A WASHC1 CDK5RAP3 VPS28 HDAC10 YJU2B CLK2 PTOV1 PAXX ZFTRAF1 RXRB GIGYF1 ALDH16A1 ACAP3 ZNF513 TYK2 TAF1C
CCNL2 MAN2C1 AKAP17A WASH7P EME2 GNB2 RP11-231C14.4 ARFGAP2 GSDMD MAP3K11 ZNF276 CHKB-CPT1B TUBGCP6 PRKD2 GGA1 CRIPAK PHKG2 TMEM86B RP11-2C24.9 PIGQ ATP13A1 CRTC2 TBC1D17 C1orf159 OTUD5
CDK11B RP4-583P15.15 KAT2A FBRSL1 PPP6R2 ZACN ANAPC2 PHF1 GTPBP6 KMT2B ARRDC2 EGLN2 STX10 USF2 STK11 ANO9 LZTR1 TBC1D10B MIB2 RFNG LAMTOR4 RASSF7 ZNF524 NSUN5P1 ZNF444
FBRS SPRN KIFC2 VAMP2 RNF31 RNPEPL1 REXO1 TBC1D3L DUS1L RAB4B CCDC88B CXXC1 MZF1 ITPA SHARPIN MBD6 CHKB RBM10 OGFR ABHD17A CAPN10 QTRT1 CDK11A POLL CCHCR1
VPS9D1 EGFL8 SSBP4 D2HGDH TMC6 ZNF865 AP5Z1 TTLL3 UBXN6 FAM229A RAD9A ARF5 SKIC2 HSF4 PNPLA2 FCSK UCKL1 VPS16 ULK3 ENGASE NOP53 MLLT6 RP13-104F24.3 CIRBP RP11-274B21.3
RAB24 AP1G2 PIH1D1 PPP1R12C PFDN5 DCST2 ARHGAP4 LMF2 BIN1 SSU72 DBNL NAPRT MIGA2 UNC93B1 CSNK1G2 FLOT1 EDF1 FZR1 INO80B-WBP1 MCRS1 INAFM1 GPAA1 CTDNEP1 SLC38A10 MAP2K2
SYMPK BRAT1 MARCHF9 CSK POLG TAF10 ARHGEF2 FAAP100 DAZAP1 CDK10 LRCH4 USP20 ZGPAT TCF25 PPIL2 APBB3 GABBR1 TRAF4 RING1 USP21 CTBP1 TRIR PLA2G6 RUSF1 DENND4B
FAM50A CRYGS LENG8 HSH2D SHFL NPIPB3 NECAB3 WDR45 TLE5 AMDHD2 CCS HMG20B FHIP2B SLC33A2 DXO RFX1 TSC2 DALRD3 NISCH AHSA2P SART1 PPP1R35 MOGS DGKZ PIDD1
TSR3 SLC66A2 RALY MBD3 RABL6 FITM1 CYP2D7 ARL16 NELFB TTC31 ZNF76 TSEN54 BICRA CSAD AC104534.3 RASSF1 INPPL1 ZBTB48 CSNK1D LENG9 DGKQ MOB2 CLCN7 POLM ARHGEF1
ZNF862 STK25 CTDSP1 RGL2 PPP6R1 BAX CTD-2369P2.12 ZNF446 NFATC2IP MAP2K7 STX4 FPGS AC002398.9 COQ4 FAM89B AGER BTBD2 IL11RA DCAF15 SCNN1D KLF16 SPPL2B PGGHG ANKRD13D FAU
METTL25B NPDC1 NAXD SLC12A7 HPS1 DPP7 MYPOP MSH5-SAPCD1 AURKAIP1 UBE2J2 YJEFN3 ARHGAP27 JTB CTA-963H5.5 CPSF1 SLC12A9 MAN1B1 CEMP1 ATP6V0B HIP1R MRPL28 ALKBH7 ARL6IP4 B4GALT7 SGSM2
